APOO (Homo sapiens): relations recorded in curated interaction databases

APOO interacts with ABCB10 (BioGRID) [PMID 32877691]; ACAD9 (BioGRID) [PMID 32877691]; ACTR2 (BioGRID) [PMID 32877691]; ADCK2 (BioGRID) [PMID 32877691]; AFG3L2 (BioGRID) [PMID 32877691]; AIFM1 (BioGRID) [PMID 32877691]; APOOL (BioGRID) [PMID 27499296, 32877691]; ARHGEF2 (BioGRID) [PMID 32877691]; ASS1 (BioGRID) [PMID 32877691]; ATAD3A (BioGRID) [PMID 32877691]; ATAD3B (BioGRID) [PMID 32877691]; ATN1 (BioGRID) [PMID 32877691]; BIRC2 (BioGRID) [PMID 32877691]; BMP2K (BioGRID) [PMID 32877691]; CDK2 (BioGRID) [PMID 21319273]; CENPM (BioGRID) [PMID 33961781]; CEP85 (BioGRID) [PMID 32877691]; CHCHD3 (BioGRID) [PMID 32877691]; CHCHD4 (BioGRID) [PMID 32877691]; CHCHD6 (BioGRID) [PMID 32877691]; CKMT1A (BioGRID) [PMID 32877691]; CKMT1B (BioGRID) [PMID 32877691]; CLPB (BioGRID) [PMID 32877691]; COA7 (BioGRID) [PMID 32877691]; COX15 (BioGRID) [PMID 32877691].
APOO interacts with COX4I1 (BioGRID) [PMID 32877691]; COX5A (BioGRID) [PMID 32877691]; COX5B (BioGRID) [PMID 32877691]; COX6B1 (BioGRID) [PMID 32877691]; COX6C (BioGRID) [PMID 32877691]; COX7A2 (BioGRID) [PMID 32877691]; CPOX (BioGRID) [PMID 32877691]; CYC1 (BioGRID) [PMID 32877691]; CYCS (BioGRID) [PMID 32877691]; DNAJC11 (BioGRID) [PMID 32877691, 35271311]; E2F4 (BioGRID) [PMID 35253629]; ECSIT (BioGRID) [PMID 32877691]; EMC2 (BioGRID) [PMID 27342126]; ENDOG (BioGRID) [PMID 32877691]; EXOG (BioGRID) [PMID 32877691]; FANCD2 (BioGRID) [PMID 32877691]; FLOT1 (BioGRID) [PMID 32877691]; GPD2 (BioGRID) [PMID 32877691]; GSX1 (BioGRID) [PMID 33961781]; HAX1 (BioGRID) [PMID 32877691]; HCCS (BioGRID) [PMID 32877691]; HIGD2A (BioGRID) [PMID 32877691]; HSD17B12 (BioGRID) [PMID 32877691]; HSDL2 (BioGRID) [PMID 32877691]; HSP90B1 (BioGRID) [PMID 32877691].
APOO interacts with HYOU1 (BioGRID) [PMID 32877691]; IDI1 (BioGRID) [PMID 32877691]; IMMP1L (IntAct/BioGRID) [PMID 31617661]; IMMT (BioGRID) [PMID 32877691]; LACTB (BioGRID) [PMID 32877691]; LETM1 (BioGRID) [PMID 32877691]; LRRC40 (BioGRID) [PMID 32877691]; MARK2 (BioGRID) [PMID 32877691]; MICOS13 (BioGRID) [PMID 27499296]; MICU1 (BioGRID) [PMID 32877691]; MICU2 (BioGRID) [PMID 32877691]; MMS19 (BioGRID) [PMID 32877691]; MPC2 (BioGRID) [PMID 32877691]; MRPS31 (BioGRID) [PMID 32877691]; MT-CO2 (BioGRID) [PMID 32877691]; MTHFD1L (BioGRID) [PMID 32877691]; MTX2 (BioGRID) [PMID 32877691]; MTX3 (BioGRID) [PMID 32877691]; NCLN (BioGRID) [PMID 32877691]; NDUFA13 (BioGRID) [PMID 32877691]; NDUFA5 (BioGRID) [PMID 32877691]; NDUFA8 (BioGRID) [PMID 32877691]; NDUFA9 (BioGRID) [PMID 32877691]; NDUFAF1 (BioGRID) [PMID 32877691]; NDUFAF3 (BioGRID) [PMID 32877691].
APOO interacts with NDUFAF4 (BioGRID) [PMID 32877691]; NDUFB10 (BioGRID) [PMID 32877691]; NDUFB8 (BioGRID) [PMID 32877691]; NDUFB9 (BioGRID) [PMID 32877691]; NDUFS1 (BioGRID) [PMID 32877691]; NDUFS2 (BioGRID) [PMID 32877691]; NDUFS3 (BioGRID) [PMID 32877691]; NDUFS7 (BioGRID) [PMID 32877691]; NDUFS8 (BioGRID) [PMID 32877691]; NPC1 (BioGRID) [PMID 33144569]; NSDHL (BioGRID) [PMID 32877691]; NUBP2 (BioGRID) [PMID 32877691]; OCIAD1 (BioGRID) [PMID 32877691]; OCIAD2 (BioGRID) [PMID 32877691]; OMA1 (IntAct/BioGRID) [PMID 31617661, 32877691]; OPA1 (BioGRID) [PMID 32877691]; OXA1L (BioGRID) [PMID 32877691]; PARL (IntAct/BioGRID) [PMID 31617661, 32877691]; PARPBP (BioGRID) [PMID 33961781]; PDIA4 (BioGRID) [PMID 32877691]; PHB1 (BioGRID) [PMID 32877691]; PHB2 (BioGRID) [PMID 32877691]; PTBP3 (BioGRID) [PMID 32877691]; PTCD3 (BioGRID) [PMID 32877691]; SAMM50 (BioGRID) [PMID 32877691].
APOO interacts with SCO1 (BioGRID) [PMID 32877691]; SFXN1 (BioGRID) [PMID 34079125]; SFXN4 (BioGRID) [PMID 32877691]; SLC25A12 (BioGRID) [PMID 32877691]; SLC25A13 (BioGRID) [PMID 32877691]; SLC25A24 (BioGRID) [PMID 32877691]; SLC25A25 (BioGRID) [PMID 32877691]; SLC25A4 (BioGRID) [PMID 32877691]; SLC25A46 (BioGRID) [PMID 28057766]; SLC30A9 (BioGRID) [PMID 32877691]; SMIM12 (BioGRID) [PMID 32877691]; SNAP29 (BioGRID) [PMID 32877691]; SNAP47 (BioGRID) [PMID 32877691]; SPG21 (BioGRID) [PMID 33961781]; STOML2 (BioGRID) [PMID 32877691]; SUN1 (BioGRID) [PMID 32877691]; TIMM13 (BioGRID) [PMID 32877691]; TIMM17B (BioGRID) [PMID 32877691]; TIMM29 (BioGRID) [PMID 32877691]; TIMM44 (BioGRID) [PMID 32877691]; TIMM8A (BioGRID) [PMID 32877691]; TIMMDC1 (IntAct/BioGRID) [PMID 24344204, 32877691]; TM9SF3 (BioGRID) [PMID 32877691]; TMED10 (BioGRID) [PMID 32877691]; TMEM126A (BioGRID) [PMID 32877691].
APOO interacts with TMEM126B (BioGRID) [PMID 32877691]; TMEM242 (BioGRID) [PMID 32877691]; TOMM70 (BioGRID) [PMID 32877691]; TRAF2 (BioGRID) [PMID 32877691]; UBE3C (BioGRID) [PMID 32877691]; UBR4 (BioGRID) [PMID 32877691]; UFL1 (BioGRID) [PMID 32877691]; UQCC3 (BioGRID) [PMID 32877691]; UQCC6 (BioGRID) [PMID 32877691]; UQCRFS1 (BioGRID) [PMID 32877691]; YARS2 (BioGRID) [PMID 32877691]; YME1L1 (BioGRID) [PMID 32877691].
APOO is in a complex with APOOL (IntAct/CORUM) [PMID 14681455, 25997101, 26477565, 30496485, 31387448]; CHCHD3 (IntAct/CORUM) [PMID 14681455, 25997101, 26477565, 30496485, 31387448]; CHCHD6 (IntAct/CORUM) [PMID 14681455, 25997101, 26477565, 30496485, 31387448]; DNAJC11 (CORUM) [PMID 26477565]; IMMT (IntAct/CORUM) [PMID 14681455, 25997101, 26477565, 30496485, 31387448]; MICOS10 (IntAct/CORUM) [PMID 14681455, 25997101, 26477565, 30496485, 31387448]; MICOS13 (IntAct/CORUM) [PMID 14681455, 25997101, 26477565, 30496485, 31387448]; MTX1 (CORUM) [PMID 26477565]; MTX2 (CORUM) [PMID 26477565]; SAMM50 (CORUM) [PMID 26477565].